factor V deficiency
Danio rerio, Alliance of Genome Resources disease annotations

A deficiency of blood coagulation factor V (known as proaccelerin or accelerator globulin or labile factor) leading to a rare hemorrhagic tendency known as Owren's disease or parahemophilia. It varies greatly in severity. Factor V deficiency is an autosomal recessive trait. (Dorland, 27th ed)

Identifier: DOID:2216
Synonyms: Factor V Deficiencies; hereditary hypoproaccelerinaemia; labile deficiency; labile factor deficiencies; Labile Factor Deficiency; LOW FACTOR V
Parent terms: is a autosomal recessive disease; is a hemorrhagic disease; is a Inherited Blood Coagulation Disease; is a Coagulation Protein Disorders
Child terms with annotated genes: Quebec platelet disorder (2)
Evidence codes: IEA electronic annotation; TAS traceable author statement

Associated genes (3):
- f5 (coagulation factor V): implicated via orthology, IEA based on F5 (Hsa), F5 (Mmu) | implicated, TAS (sa13037) PMID:38874909
- lman1 (lectin, mannose binding 1): implicated via orthology, IEA based on LMAN1 (Hsa)
- tfpia (tissue factor pathway inhibitor a): marker via orthology, IEA based on TFPI (Hsa)

Further genes annotated to more specific terms (2):
- plaub (plasminogen activator, urokinase b)
- plaua (plasminogen activator, urokinase a)
